Organism: Xenopus laevis
Source: Alliance of Genome Resources disease annotations
Evidence codes: IEA electronic annotation

Associated genes (4):
- abca3.L (ATP binding cassette subfamily A member 3 L homeolog): implicated via orthology, IEA based on ABCA3 (Hsa)
- abca3.S (ATP binding cassette subfamily A member 3 S homeolog): implicated via orthology, IEA based on ABCA3 (Hsa)
- ralgapa1.L (Ral GTPase activating protein, alpha subunit 1 (catalytic) L homeolog): implicated via orthology, IEA based on RALGAPA1 (Hsa)
- ralgapa1.S (Ral GTPase activating protein, alpha subunit 1 (catalytic) S homeolog): implicated via orthology, IEA based on RALGAPA1 (Hsa)

Further genes annotated to more specific terms (4):
gls.L, gls.S, tnnc2.L, tnnc2.S

Disease: neonatal respiratory failure
A respiratory failure that is characterized by inadequate gas exchange by the respiratory system in neonates.
Identifier: DOID:11161
Synonyms: respiratory failure of newborn
Parent terms: is a respiratory failure
Child terms with annotated genes: congenital myopathy 15 (2); developmental and epileptic encephalopathy 71 (2)
